Organism: Homo sapiens
Source: ChEA3 tissue library, lymphatic
Content: genes co-expressed with the factor in samples of this tissue

Co-expressed genes (300):
MTND4LP11, RPS28P1, RP11-244K5.7, RP1-81D8.4, MTND3P8, RP11-282M24.1, RP11-144C9.1, RP1-69E11.3, RP1-63P18.2, RP11-350G8.4, RP11-379P1.4, RP13-313G19.2, AC138472.4, DUTP3, RP11-561C5.1, RP11-453D21.1, RP11-244C20.2, CYCSP42, RP11-559N14.6, RP11-302F12.1, CTC-360J11.7, MTND5P18, GTF2F2P2, WI2-2373I1.1, RP11-340I6.4,
AC063976.1, RP11-568J23.7, VN1R11P, RP11-1113L8.2, CES1P1, RP11-8L8.1, AC138647.1, MICF, PRAMEF4, BPIFA2, CH507-152C13.3, SLC26A3, IGLL4P, PAX2, CRYAA, CH507-42P11.2, RP11-618K16.4, OR2AM1P, RP11-370I10.4, KRT87P, RPL36P19, UROC1, RP11-108K3.5, RP11-365O16.1, AC005357.1,
GHRH, SLC22A31, SPANXN3, RP1-20N18.4, CYP19A1, ASS1P7, AC087499.4, CTD-2350C19.5, PCNAP4, RPS27P12, IL25, RP3-393E18.3, ANP32BP2, PCSK9, HSD11B1, AC138517.5, RP4-631H13.4, FGF21, RP11-726G23.11, SULT4A1, CLCNKA, AC006539.6, CKMT1B, RP11-405P11.1, CTD-3244O18.5,
RP11-336N8.2, ATP5MC1P5, CYP21A2, RP11-395N6.4, UNC93A, MTND1P18, OR5AL1, DNAJC19P8, RP11-432M8.3, POLR3KP1, WARS2P1, SNRPEP7, RP11-736K12.1, GLDN, NECAB2, RP11-265D19.8, VN2R3P, OR4A17P, GAPDHP53, RP11-568A7.1, MRPS21P6, AC005034.2, IL20, RP11-571I18.2, MOS,
RP1-169P22.2, AC009238.8, BCL2L10, ARL5AP1, AC002314.4, KRTAP4-4, RP11-113D6.9, SETD6P1, RP11-210L7.1, LCE4A, RP11-432M8.2, AP000435.3, CTD-2020P22.1, TCEA2, ITLN2, LHX3, RP11-160C18.5, OR7K1P, HMGN3P1, DMAC1P1, RP1-139D8.6, RP11-350E12.4, RP11-248B24.5, RP11-726G23.2, CTD-2062O1.1,
RARRES2P6, BANF2, SLC13A2, ELOCP18, GM2AP2, RP11-467I20.4, AC087392.1, AC104772.1, GRAMD4P5, PRODH, RP1-144C9.2, CYP2B6, SRMP1, CNN2P11, MTCO1P39, RP13-278H16.2, RP11-719L21.1, RP1-91J24.1, AC113618.2, RP11-5C23.4, RP5-1024G6.9, RP11-331H2.3, RP11-616M22.10, MTCO2P32, RP11-768G3.1,
SERPINA7P1, SLC38A8, RPS27P5, MRPS17P3, CRYGGP, RP11-796L2.1, AC007557.5, AC062016.3, AC097463.2, RP11-401E14.3, CTA-21C21.1, CTC-281M20.3, UBL5P1, RP11-24P24.1, RP11-573M3.4, RPL23AP76, UBA52P9, CYCSP27, RP11-639F1.1, RP11-16O13.1, RP1-90J20.10, PIGPP2, RP11-26F2.2, RP5-964H19.4, MTCO1P52,
VAX2, RP11-136B18.1, B3GNT2P1, RPL37P4, CTA-125H2.3, RP11-241N4.2, AC137675.1, CLPTM1LP1, DASS-23B5.2, HCG19P, OR4R2P, YWHAEP2, RP11-23B5.2, RP11-56O18.1, RP11-726G23.6, OR13Z1P, SRIP2, IGKV3-34, KRTAP2-4, OR8L1P, RP11-397D21.1, AF254982.2, MARK2P14, RP11-1J4.1, MRPS16P3,
BUB1P1, PPP1R1AP2, RP11-110F24.1, RP11-167H9.1, RP11-193H5.9, RP11-485B17.12, RP11-507A3.1, RP11-94P11.3, TSPY24P, USP9YP1, USP9YP16, USP9YP23, USP9YP34, CTA-415G2.2, RP11-197O8.1, RP11-407A16.8, RP11-408E5.8, RP5-824H1.1, RP5-891H21.1, RP11-19P22.2, SEPTIN2P1, RP6-14C6.3, AC007967.4, AC010468.3, AC127391.3,
RP11-12K11.1, RP11-143N13.4, RP11-27G13.4, RP11-453N3.1, RP11-626K17.2, OR7A18P, RP11-552J9.14, AC073987.2, RP11-13L2.1, RP11-359P18.6, GRPEL2P1, RP11-651H2.1, TIMM9P3, FAM90A21P, RP11-2P2.1, RP11-50O21.1, RP11-536C10.22, CTB-147N14.7, MTHFD2P2, RP11-32D4.1, ABC8-43014700C16.1, AC004386.3, AC005042.1, AC005176.3, AC006366.3,
AC006390.4, AC006499.9, AC006989.2, AC007322.5, AC007967.2, AC008622.1, AC008641.1, AC009121.1, AC009161.1, AC010086.5, AC010141.6, AC010518.2, AC011380.1, AC012363.1, AC016734.1, AC018902.1, AC022210.1, AC026185.1, AC026449.1, AC055866.1, AC063956.1, AC063956.2, AC069499.1, AC073130.2, AC074033.1,
AC087651.1, AC091304.1, AC098784.1, AC104581.1, AC105009.1, AC107399.1, AC126407.1, AC137527.2, AF228730.5, AJ239318.1, AL049872.1, AL050303.12, AL135842.1, AL138751.1, AL158839.1, AL162426.1, AL353997.11, AL356135.1, AL645922.1, AP001888.1, BRK1P2, CDY19P, CDY8P, CH17-184J24.2, CH17-184J24.3

Transcription factor: NKX1-1 (NK1 homeobox 1)
